HOXB8 (homeobox B8)
Homo sapiens, ChIP-Atlas target genes

Method: ChIP-seq peaks within 5 kb of the transcription start site, averaged over public experiments; at most 1,000 genes are listed

Genes ranked by mean peak score (1000):
GPR84, ATP1A4, NUDCD3, DGCR8, MTRNR2L8, RHOH, MTRNR2L2, MSH3, DHFR, TRIM5, TRIM22, SIX5, CRKL, ZNF860, OSBPL10, DHX32, TCF7L2, RAB31, MTRNR2L1, CELA3A, ZNF644, MAP3K20, MAMDC2, SYBU, VCL,
ASPH, HOXB8, HOXB7, BAHCC1, FBXO32, OGDH, LTBP4, PLAC8, CNBP, TBC1D10B, MYL11, MMP10, BCL3, TTC9B, TES, RGPD2, RGPD1, TGIF1, RIPK1, HIF1A, HOXB2, KDM5B, RIN2, SLC2A12, GPX3,
SLC45A3, ZNF410, ANKRD28, SIT1, PLEKHH2, CLIP4, NBEAL1, DNPEP, NPAS4, LIMS1, CELA3B, FBL, ASXL1, SERPINB1, NTS, LIPK, DKK1, PLD1, PRPS1, NEBL, DCDC2, CACHD1, TRIP4, COPZ1, ABLIM3,
KLRC2, RGPD8, RGPD6, RGPD5, MICU1, OPHN1, COL21A1, ARID5B, TAF13, MTRNR2L9, PHF19, SECISBP2L, ARHGEF12, RNF217, SYDE2, NEDD4, ZSWIM8, CHCHD1, CLK3, CACNA1D, H4C2, H3C2, H2AC4, TPR, ODR4,
DHCR24, BTNL10P, YAP1, NATD1, TXNRD1, NAGK, GSN, AGR2, TSPAN15, NWD1, MTRNR2L10, MST1, MATR3, ZFX, TSPYL1, DSE, JCAD, CHEK1, LGALS8, ECT2, ZFAND3, ADAMTS16, TFAP4, KIFC3, EMILIN2,
PBLD, HNRNPH3, ARID3B, TMEM107, DNAJB2, TRIB2, ZFP36, PLEKHG2, UGT1A3, MRTFA, GP6, TPH2, FRG2C, STAT2, IBA57, APOF, STAMBP, SUSD1, KLRC3, GIPC1, CLIC4, FAAP20, TTC24, IQGAP3, DRC7,
AGPS, USF2, ITPRIP, POLD4, ABHD2, CBLC, NR1D2, NKIRAS1, FRG2, NPIPA3, NPIPA2, LAMA3, H2BC26, H2AC25, POLR3D, MLH1, EPM2AIP1, SCAMP4, MAS1L, ADAT3, FJX1, HMGCL, RUFY3, OR51M1, PHF8,
HERC2, DUX4, STOM, HSPA4, POGZ, MAP3K14, RIMOC1, GPBP1, DCAF5, CD63, EIF4EBP1, AP2B1, SEMA4B, NR4A2, RIOK3, STBD1, CCDC88B, SEMA3C, GOLGA6L7, TP53INP2, KMT2E, PPP4R1, SOAT2, LPIN1, IGFBP6,
MAFA, ANXA4, AAK1, ENAH, PPP1R14D, C1orf105, IRF2BP2, ZNF608, BAIAP2, NCEH1, BMS1, FBXO42, SLC9D1, DCUN1D2, MAPRE3, FOXJ3, VCF1, MTNAP1, SLC7A5, LGR4, SYNRG, PARP4, CPN2, PSAP, SCG5,
ID1, C9orf72, DSTN, CSGALNACT1, BFSP1, RAC2, BHLHE40, ATOSA, AGO1, YY1AP1, NUP107, ABCB6, KRT8, CITED4, ICAM2, MYO1C, LYRM1, DCUN1D3, COMMD1, WDFY1, C19orf33, ESRRA, RIPOR3, TMEM44, RAMP1,
EXOC7, ZPR1, APOA5, MRPL40, HIRA, SELENOS, PIK3R4, SMC2, BTG2, ZNF451, SPPL2A, SERINC5, GPI, SPTBN4, BLVRB, PABIR3, MITF, PRAME, REPS2, MACC1, STX8, DHH, CFAP52, UBFD1, SGK3,
EARS2, SPIRE1, PSMG2, WDR74, RCAN1, MEF2C, TMPPE, IGF2BP2, GLB1, RFX1, WDTC1, KRTAP5-11, ZNF688, PLSCR2, MTMR2, REXO5, HESX1, ERI2, APPL1, RIF1, HTR1B, HCFC2, GLT8D2, SYNPO2L, CIC,
LIPC, PPP3CB, MTRNR2L6, OCLN, DHDDS, B3GALNT2, TMED2, HAPLN2, SPATA9, RHOBTB3, GATAD2A, ACVRL1, VIT, FAM222B, ZSWIM7, TTC19, DHRS13, CCND3, CASD1, SMPD1, SMCHD1, IGF1, ZFYVE1, VPS45, R3HDM4,
NRP1, LGALS1, HLCS, TIAM2, ATL3, ATF3, ZNF595, FADS2, FADS1, TLE3, RIMBP3, RFPL3, HSPA1L, HSPA1A, STX10, IER2, EGFL7, CALHM3, BBLN, SPMIP3, BACH1, P2RX6, HOXB5, HOXB3, MYPN,
GTPBP3, CD59, ANO8, TMEM120A, KLHL5, KAT2B, BEST4, MICA, ST6GALNAC1, SIRT4, DYNC2I1, RFESD, CDH18, CPEB4, WWC2, VPS18, PGM2L1, USP3, CDIN1, CAPN5, TSPAN14, GSTP1, CARD16, SMIM14, PARP2,
CBFA2T3, ALS2, DMTF1, RXFP4, CCN1, B3GAT3, SLC35E2A, SLC6A9, HOXA3, GPR137, HDX, TM6SF1, STAT3, CREB3L1, VWA1, VPS26C, TMEM87B, CD82, ARHGAP24, LRRC20, ADO, RNF121, LOC100133315, AFF3, ITGB1,
HOXB4, DARS1, TM2D2, ATXN1, ADAM9, BMF, THAP11, SPDYE14, SPDYE10, RPAP3, NUTF2, CENPT, TNFSF9, HTATIP2, MRPL34, GNA12, DDA1, ABHD8, PPP2R5B, SGO2, RBM15, PPM1F, MARK2, CDKN1B, C1orf226,
APOLD1, PSRC1, CTDSPL2, TMEM156, CSTF2T, NFIB, TCF12, SYCN, SRSF4, GSG1, SLC4A2, ODC1, HDC, CDK5, SLC8A1, COPS7A, VEGFC, GLIS1, ADNP, SMNDC1, PRSS41, FANCD2, TOMM5, RIMBP3C, RIMBP3B,
PPIL4, HHEX, ARID5A, ARF1, SLC25A45, KLHDC2, FRMD8, SPG21, NPIPA5, MYL12A, LPAR5, IQCH, AAGAB, RGCC, LSM14B, EVA1B, TCERG1, SH2D3C, SFXN2, ORAI3, FOXRED2, ARL3, VPS13C, POMZP3, HAUS6,
TPM4, SNAP23, RINL, WNK4, VPS25, ZNF2, GRAP2, ZNF778, PNPLA8, NDST1, ABCA5, DEPP1, ARHGAP42, ZBTB2, DBP, TRIP12, RPS16, RPP25, PTP4A2, MYRF, SLF2, POPDC3, PLCL2, IRF2BPL, FAM120C,
CCDC107, TPM1, NRBF2, NECTIN2, FBXO27, S100A2, SLC1A5, RTN4, OST4, NBN, MBP, FTH1, CTDSP1, ASIC4, TTC1, GUK1, GJC2, FHL2, SSR4, IDH3G, CASTOR2, RNF11, DNAJC28, SLC6A19, OSBPL8,
MIER1, CCDC88A, BCAR3, ZCCHC9, MANSC1, SAMD8, GLUL, DUSP13B, ABLIM1, WDR81, PATJ, TRPV4, RANGAP1, IST1, BAZ2A, ABCC1, VILL, TTC21B, SLC26A2, SPRED2, NTAQ1, NNMT, NFIA, HMGN4, FCGR2A,
CHFR, AP1M1, ZNF219, NAPSA, KLHL4, DOCK7, TSPAN3, KRTAP2-4, KRTAP2-3, C1orf116, BAZ2B, WIPI1, SPOPL, MCOLN1, TSKS, KRT18, AP2A1, TRIM44, NFE2L2, F11R, SPAG9, KIN, ATP5F1C, ZNF672, USP2,
RNF182, HIBCH, CCDC200, AMDHD2, USP30, TRIM55, SVOP, SLX1B, SLX1A, RPIA, PARD6B, BOLA2B, BOLA2-SMG1P6, BOLA2, SAMTOR, MAST2, ZNF799, ZBED8, ZBED1, NBEAL2, LELP1, FAM110A, DHRSX, CWC27, UNCX,
RASSF8, PPP2R5D, FBXO30, ACSF3, ZNF23, PPP1R9B, PAAF1, SLC4A1, SLC25A19, JPT1, SLC8A3, ASCC1, ANAPC16, LZTR1, ABCB10, ZNF282, VAMP5, HJURP, ADGB, LOC105378979, TBL1XR1, FSTL1, RPF1, NADK, IQSEC2,
HOXA2, HOXA1, CCNJL, BAIAP2L1, ZSCAN21, KAT6B, AMY2A, USP53, RHBDF1, MPG, ATOSB, SYNE3, FLNC, VPS37B, RAP1GAP, STK17A, SPRY1, WHR1, PTGR1, PRKAR1A, DXO, CFHR2, SHTN1, LOC388282, CMIP,
CFHR5, BCAS1, TSPAN5, NFYC, KATNIP, HNRNPH1, GTF3C1, GTF2A2, ESCO1, UCP2, NEU1, EXPH5, DLX1, DDAH2, TPP1, SP7, NDUFB7, KDM3A, CALCOCO1, ZNF782, PLEC, MSANTD2, MIMS2, DDR1, ATG9B,
ASAP3, ABCB8, TANGO2, SHC1, RASA1, INPP5A, CKS1B, CBFA2T2, AP3D1, VAPA, SEPTIN9, PLPPR3, LRFN4, EXT1, AZU1, SLC35D4, TFDP2, SMAD7, RNF208, IQUB, GSPT1, CHST11, CDT1, STON2, SEPTIN5,
LOC102724265, GP1BB, ZFPM2, USP32, TRPC4AP, CFLAR, SLC43A3, SLC28A2, SH3BP4, PRKACB, ARNT, UCP3, LIMA1, HJV, HAGH, FAHD1, SMIM1, PPP1R27, NPIPB8, MCRIP1, ATP2B4, ALDH3A2, SYCE2, RBM3, WASF1,
TMEM14C, RBL2, CDC40, ZNF787, TMED9, SPDYC, SLC39A1, RAD9A, NDE1, MARF1, CREB3L4, EPS15, RHOC, PARL, BMP6, TRIM6-TRIM34, TRIM6, SMIM5, ITGBL1, CCDC8, UCHL5, RO60, POLR2M, KLHL41, TRAPPC2L,
ST7L, GALNS, CAPZA1, UROD, TIMELESS, PIGX, NSA2, HECTD3, GFM2, CEP19, ADGRG1, STK32A, PRRC2B, NVL, CITED2, BTF3, UBE2H, TXNDC2, TUBAL3, NCCRP1, IQGAP2, GARIN2, EPB41, DGKD, NADSYN1,
MMP7, METRN, LEPROT, LEPR, ITGB5, DHCR7, TUBB4B, TRIM2, RAPGEF6, LRRC61, LMNA, YWHAQ, SLC39A13, SLC17A5, METTL27, MAF, BCL2A1, SHOX2, RSRC1, RABEP2, PC, NEK6, HHIPL2, PALB2, MCPH1,
DCTN5, CHAC1, ACAT1, SEC22B, HPCA, GYPA, ABCA13, TOLLIP, STX1A, METTL23, JMJD6, DDX47, AHCYL1, TMEM87A, KRT6B, GANC, DDC, CCDC83, RNF14, PGD, JAGN1, TRIB1, MEF2D, GTF3C3, ELOA,
ATF6, TP53INP1, MYBL1, KCNK5, GPRC5D, GCC1, FSCN3, CASS4, ARF5, YAF2, TSPAN32, SCMH1, PRPSAP1, LRFN1, HOMEZ, FLVCR1, CDKN1A, C11orf21, ZSWIM3, TP53I3, SFXN5, ACOT8, RHBDL2, PICALM, DNAJB4,
ZMYND8, ZMAT3, SLC27A5, RBL1, OGG1, IL17RD, YPEL5, USP40, LOC389831, ZBED11, ATP6V0D1, AKR1B15, AGRP, ADGRL1, ZNRD2, SPIDR, SEM1, KYAT1, ID2, H4C16, H2AJ, FAM89B, ETS1, EHBP1L1, MIA3,
ISYNA1, CUL7, CDC25A, CCNG1, UBE2L3, STAM2, PCDHGB1, PCDHGA4, AMBRA1, ADGRE5, VPS28, TNRC18, SLC3A1, SHF, NAA50, LSR, LOC100129484, KLHDC4, FDXR, ATP6V1A, ADGRG5, ZNF510, TMEM80, PLK3, LENG9,
FERMT3, DEAF1, ZPBP2, WDR45, TSC22D1, SIPA1, RPS13, OR5D13, OR2AT4, MIGA1, KCNH2, IKZF3, CRYBG1, COMT, ATP5MC1, SREK1, PIK3CB, EZR, TBK1, SNX24, MTHFD1L, LSM5, H4C9, AVL9, YOD1,
SMAD5, PFKFB2, MALT1, GYPE, CDKN2C, ABCA7, TUBB, RALBP1, PRKCB, MDC1, MATCAP2, FANK1, ANLN, PSMD9, HPD, GOLGA8J, DNAJC6, CP, ACP5, PPARG, PLSCR1, NFE2, KLF10, BCL10, WASHC1,
TAF7, MTFR1, INAVA, FKBP8, VARS2, TP53BP1, PCF11, NFE2L3, MAP1A, RSKR, PHLDB1, OSBPL5, MOB1B, FBXO36, FBLN2, MYEOV, ZFHX3, SULT2B1, SPEGNB, RANBP3L, QSER1, PROC, PPP1R18, NRM, GMPPA,
FAM3C, BNIP2, ZNF524, ZDHHC24, XKR7, SUSD6, SLC26A8, MSH5, MFN2, MAPK14, GAN, FIZ1, CLIC1, ACTN3, TPD52, RNF207, LRRFIP1, GLRX2, GAB2, ANKRD27, SLC11A2, RECQL, MAP3K10, HPS3, GOLT1B
